GNPDA1
Homo sapiens, miEAA, miRTarBase mature

microRNAs (5):
hsa-miR-124-3p hsa-miR-30b-5p hsa-miR-3157-5p hsa-miR-34a-5p hsa-miR-4691-3p
